TG(14:0/20:4(5Z,8Z,11Z,14Z)/18:4(6Z,9Z,12Z,15Z))
Homo sapiens, Harmonizome dataset HMDB Metabolites of Enzymes

Link: http://www.hmdb.ca/metabolites/HMDB42655
Set type: metabolite
Association: protein-metabolite associations by manual literature curation
Measurement: association by literature curation

Genes (34):
APOA1, APOA4, APOA5, APOB, APOC3, APOE, CD36, CEL, CES1, CETP, CPT1A, CPT1B, CPT2, DGAT1, DGAT2, LIPA, LIPC, LIPE, LIPF, LIPG, LPL, MGLL, MOGAT1, MOGAT2, MOGAT3,
MTTP, P4HB, PLB1, PNLIP, PNLIPRP1, PNLIPRP2, PNPLA3, PNPLA4, SLC27A1
